# nitrendipine pharmacodynamics pathway

Organism: Homo sapiens
Source: Rat Genome Database Pathway Ontology annotations
Evidence codes: EXP inferred from experiment

The pathway of nitrendipine-target interaction and of the biochemical or physiological responses to drug. Genetic variations can cause differences in the response of the organism to the drug.

Genes annotated directly: EXP from SMPDB (60):
- ATP2A2 (ATPase sarcoplasmic/endoplasmic reticulum Ca2+ transporting 2)
- TNNT3 (troponin T3, fast skeletal type)
- ATP1B4 (ATPase Na+/K+ transporting family member beta 4)
- AGTR1 (angiotensin II receptor type 1)
- TNNI3 (troponin I3, cardiac type)
- TNNT2 (troponin T2, cardiac type)
- KCNQ1 (potassium voltage-gated channel subfamily Q member 1)
- ITPR1 (inositol 1,4,5-trisphosphate receptor type 1)
- KCNH2 (potassium voltage-gated channel subfamily H member 2)
- KCNE2 (potassium voltage-gated channel subfamily E regulatory subunit 2)
- TPM1 (tropomyosin 1)
- ATP1A1 (ATPase Na+/K+ transporting subunit alpha 1)
- ATP1B3 (ATPase Na+/K+ transporting subunit beta 3)
- PLN (phospholamban)
- CHRM2 (cholinergic receptor muscarinic 2)
- SCN5A (sodium voltage-gated channel alpha subunit 5)
- KCNJ8 (potassium inwardly rectifying channel subfamily J member 8)
- CACNA1H (calcium voltage-gated channel subunit alpha1 H)
- CACNA1G (calcium voltage-gated channel subunit alpha1 G)
- KCNE1 (potassium voltage-gated channel subfamily E regulatory subunit 1)
- SNTA1 (syntrophin alpha 1)
- ATP1A2 (ATPase Na+/K+ transporting subunit alpha 2)
- KCNK1 (potassium two pore domain channel subfamily K member 1)
- KCNJ5 (potassium inwardly rectifying channel subfamily J member 5)
- MYLK (myosin light chain kinase)
- KCNJ3 (potassium inwardly rectifying channel subfamily J member 3)
- ATP1A4 (ATPase Na+/K+ transporting subunit alpha 4)
- TNNC2 (troponin C2, fast skeletal type)
- PRKAR1A (protein kinase cAMP-dependent type I regulatory subunit alpha)
- KCND3 (potassium voltage-gated channel subfamily D member 3)
- KCNJ11 (potassium inwardly rectifying channel subfamily J member 11)
- ATP1B2 (ATPase Na+/K+ transporting subunit beta 2)
- PRKACA (protein kinase cAMP-activated catalytic subunit alpha)
- FXYD2 (FXYD domain containing ion transport regulator 2)
- CALM1 (calmodulin 1)
- HCN4 (hyperpolarization activated cyclic nucleotide gated potassium channel 4)
- RYR2 (ryanodine receptor 2)
- CACNA2D2 (calcium voltage-gated channel auxiliary subunit alpha2delta 2)
- CACNB1 (calcium voltage-gated channel auxiliary subunit beta 1)
- TNNI1 (troponin I1, slow skeletal type)
- ATP1B1 (ATPase Na+/K+ transporting subunit beta 1)
- SNTB1 (syntrophin beta 1)
- TPM2 (tropomyosin 2)
- ABCC8 (ATP binding cassette subfamily C member 8)
- KCNJ2 (potassium inwardly rectifying channel subfamily J member 2)
- KCNA5 (potassium voltage-gated channel subfamily A member 5)
- ADRB1 (adrenoceptor beta 1)
- SLC8A1 (solute carrier family 8 member A1)
- PLCB1 (phospholipase C beta 1)
- TNNT1 (troponin T1, slow skeletal type)
- ABCC9 (ATP binding cassette subfamily C member 9)
- ALG10B (ALG10 alpha-1,2-glucosyltransferase B)
- KCNIP2 (potassium voltage-gated channel interacting protein 2)
- KCNJ4 (potassium inwardly rectifying channel subfamily J member 4)
- TNNI2 (troponin I2, fast skeletal type)
- DLG1 (discs large MAGUK scaffold protein 1)
- ATP1A3 (ATPase Na+/K+ transporting subunit alpha 3)
- TNNC1 (troponin C1, slow skeletal and cardiac type)
- CACNA1C (calcium voltage-gated channel subunit alpha1 C)
- SNTB2 (syntrophin beta 2)

Identifier: PW:0001903
Parent terms: is a nitrendipine drug pathway
